Organism: Homo sapiens
Source: Harmonizome dataset TISSUES Experimental Tissue Protein Expression Evidence Scores
Set type: tissue
Association: protein-tissue associations by integrating evidence from experimental studies
Measurement: association by data aggregation

Genes (178):
UBB, RPL37, RPL11, UGCG, RPL14, HLA-DRB4, S100A8, EIF1, RPS3A, KIF23, IGHM, SERPINF1, CD74, RPL19, RBFOX2, IGHA1, UBC, NONO, LONP1, HLA-DMA, EIF3L, PCLAF, CHCHD2P9, HNRNPA2B1, FAU,
GZMB, EEF1B2, PLEKHA7, RPL39, RPL34, HLA-DRA, RPL41, IRF7, LDHA, TMA7, RPS18, ARHGDIB, RPS19, RPL36A, EEF2, RPS13, RPS11, RPS16, NPM1, RPS15A, IRF8, RPL32, RPL30, TMSB4XP8, VAMP8,
TGFBI, RPL27A, CYB561A3, HLA-DPB1, RPLP2, RPLP1, RPLP0, NUP210L, RPS15, RPL10A, FOS, ANP32B, SRGN, CCND3, RPS24, RPS25, RPS23, RPS21, RPS28, RPS29, TMSB4X, RPL23, RPL27, RPL37A, HLA-DQA2,
DUSP1, YPEL5, RPL17P9, RPL18A, TYROBP, TSPAN13, SNRPD2, TRBC1, TRBC2, YBX1, TPT1, UBA52, LYZ, CALM2, RPL24, RPL28, RGS2, RACK1, TMSB10, RPS27A, B2M, RPS6, RPS7, H3-5, SLC25A5,
H2AZ1, NOP53, ALOX5AP, IGHG1, RPL9, RPL8, RPS8, RPL4, RPL5, RPS5, RPS9, RPL6, EIF4A2, HSPA8, ATP5PB, HSPA5, RPS26, GGACT, TRIR, RPS26P6, RPL17, RPL18, RPS3, NFKBIA, VIM,
PARK7, SNX22, SLC25A6, SPCS1, RPS14, NPC2, FTH1, S100A10, PSAP, CLIC1, H3-3B, H3-3A, ATP5F1A, ATP5F1E, CYBA, ERP29, ITM2C, OAZ1, SH3KBP1, HLA-DMB, NCOA4, PLAC8, PPIB, DAB1, COX6A1,
RNASET2, SSR4, HNRNPK, DDX5, TOMM7, HERPUD1, MYD88, SEC61B, SRP14, IER2, EIF3E, JUND, LILRA4, LAPTM5, NUCLEOLIN, RPL35, PFDN5, EIF3F, RPL35A, DDAH2, ZFP36, RHOA, C1orf35, GABARAP, MYL6,
BMP6, HSP90B1, UCP2

Gene list: peripheral blood
Blood circulating throughout the body. (BRENDA Tissue and Enzyme Source Ontology, BTO_0000553)
